Gene list: Bronchiolitis obliterans
Species: Homo sapiens
Database: Enrichr library Rare Diseases GeneRIF ARCHS4 Predictions
Set type: genes associated with a disease
Resource: https://www.ncbi.nlm.nih.gov/gene/about-generif

Genes (200):
NCF4, NCF1, CSF2RB, NFAM1, NOD2, THEMIS2, TAP1, NPL, KIAA0040, NFKB1, SLC43A2, ADORA2A, FMNL1, CCR5, LGALS9, ARRB2, LCP2, MGAT1, LILRB1, SQOR, TRIM25, TREM1, NAMPT, STAT6, LAPTM5,
RNF149, LYN, MOB3A, SIGLEC5, TNFAIP2, FPR1, VNN2, HLA-B, TRAF1, ARHGAP30, EVI2B, ZC3H12A, OGFR, SIGLEC14, VASP, ICAM1, OAS2, MYO1F, BCL3, HLA-C, LIMK2, RASSF5, GPSM3, ABTB1, ZNFX1,
CORO1A, IRF1, SIRPA, PILRA, TNFRSF1B, IL17RA, EHD1, NBEAL2, PPP1R18, SLC11A1, N4BP1, LCP1, RNF19B, CHST15, AP5B1, MVP, GNAI2, STK40, GRN, PARP10, CLEC4E, TYROBP, NLRC5, HLA-A, AOAH,
SIGLEC9, ELF4, TNIP1, TYMP, MYO9B, LSP1, CYBB, RHOG, ADGRE5, CASP5, TICAM1, RELB, TOM1, PFKFB3, NADK, CD68, WAS, SIGLEC1, ZDHHC18, DHX58, HLA-E, SH3BP1, STX11, CD4, MYO1G,
AQP9, DOK3, HK3, ADAM8, PLAUR, NINJ1, LILRA3, IL6R, NCF1C, LITAF, HCAR2, SPI1, MX2, PLEKHO2, BCL6, IFNGR2, ALOX5, LRRC25, APBB1IP, CDC42SE1, OSCAR, EHBP1L1, TLR4, ADGRE2, GBP2,
APOBR, CYTH1, SIRPB1, PIK3R5, TLR8, SUSD6, PLBD1, ARAP1, LRP10, WIPF1, VAV1, HCLS1, RPS6KA1, FCGRT, VSIR, TNFRSF10C, CEBPB, CTSH, PTAFR, LILRA6, PLCB2, PPM1M, ITGAX, ITGAM, SBNO2,
SLC15A3, PIK3AP1, MCL1, MPEG1, CYTH4, SMAP2, LILRB3, CTSS, CD274, IL10RA, CEACAM3, LILRB2, RIN3, EMILIN2, HELZ2, UNC93B1, EFHD2, NCF1B, TLR2, PLEKHO1, MAN2B1, MAPKAPK2, GPR84, CD53, PTPN6,
STXBP2, IL4R, NCF2, NFKB2, CTSZ, TNFRSF14, ELL, FPR2, GMIP, TMEM127, ACSL1, PARP14, ARHGAP27, HCK, C5AR1, CLEC7A, FGR, CCR1, P2RY13, TCIRG1, SECTM1, MYD88, AMPD3, PRKCD, IRF9
